# RNA helicase activity

Organism: Nakaseomyces glabratus CBS 138
Source: Gene Ontology annotations
Aspect: molecular function
Evidence codes: IEA electronic annotation

Unwinding of an RNA helix, driven by ATP hydrolysis.

Genes annotated directly: enables, IEA (8):
- CAGL0C02563g
- CAGL0D04312g
- CAGL0J04928g
- CAGL0J06424g
- CAGL0K01551g
- CAGL0K02387g
- CAGL0K02431g
- CAGL0M05423g

Identifier: GO:0003724
Synonyms: ATP-dependent RNA helicase activity
Parent terms: is a helicase activity; is a ATP-dependent activity, acting on RNA; is a catalytic activity, acting on RNA
